Organism: Homo sapiens
Source: GTRD 20.06 (part 5 of 9)
Method: at least one ChIP-seq meta-cluster of the factor in the promoter, -1000 to +100 bp from the transcription start site

Bound genes, continued:
ENSG00000277460, ENSG00000277465, ENSG00000277469, ENSG00000277496, ENSG00000277502, ENSG00000277511, ENSG00000277524, ENSG00000277553, ENSG00000277599, ENSG00000277602, ENSG00000277694, ENSG00000277705, ENSG00000277708, ENSG00000277732, ENSG00000277782, ENSG00000277809, ENSG00000277830, ENSG00000277831, ENSG00000277867, ENSG00000277881, ENSG00000277922, ENSG00000277967, ENSG00000277973, ENSG00000277986, ENSG00000277994,
ENSG00000278013, ENSG00000278020, ENSG00000278039, ENSG00000278050, ENSG00000278144, ENSG00000278181, ENSG00000278200, ENSG00000278215, ENSG00000278217, ENSG00000278234, ENSG00000278275, ENSG00000278324, ENSG00000278330, ENSG00000278334, ENSG00000278400, ENSG00000278404, ENSG00000278410, ENSG00000278480, ENSG00000278487, ENSG00000278513, ENSG00000278531, ENSG00000278650, ENSG00000278667, ENSG00000278694, ENSG00000278708,
ENSG00000278822, ENSG00000278864, ENSG00000278887, ENSG00000278901, ENSG00000278918, ENSG00000278922, ENSG00000278928, ENSG00000278934, ENSG00000278948, ENSG00000278952, ENSG00000278953, ENSG00000278957, ENSG00000278966, ENSG00000278977, ENSG00000278982, ENSG00000278991, ENSG00000278993, ENSG00000278999, ENSG00000279005, ENSG00000279009, ENSG00000279021, ENSG00000279023, ENSG00000279035, ENSG00000279040, ENSG00000279041,
ENSG00000279048, ENSG00000279063, ENSG00000279065, ENSG00000279066, ENSG00000279069, ENSG00000279073, ENSG00000279075, ENSG00000279086, ENSG00000279093, ENSG00000279095, ENSG00000279114, ENSG00000279119, ENSG00000279121, ENSG00000279123, ENSG00000279126, ENSG00000279127, ENSG00000279133, ENSG00000279140, ENSG00000279147, ENSG00000279161, ENSG00000279164, ENSG00000279173, ENSG00000279174, ENSG00000279198, ENSG00000279204,
ENSG00000279212, ENSG00000279218, ENSG00000279219, ENSG00000279227, ENSG00000279237, ENSG00000279243, ENSG00000279253, ENSG00000279257, ENSG00000279259, ENSG00000279273, ENSG00000279283, ENSG00000279300, ENSG00000279306, ENSG00000279322, ENSG00000279326, ENSG00000279329, ENSG00000279336, ENSG00000279337, ENSG00000279339, ENSG00000279340, ENSG00000279343, ENSG00000279346, ENSG00000279347, ENSG00000279361, ENSG00000279362,
ENSG00000279363, ENSG00000279366, ENSG00000279368, ENSG00000279369, ENSG00000279372, ENSG00000279374, ENSG00000279381, ENSG00000279382, ENSG00000279393, ENSG00000279396, ENSG00000279407, ENSG00000279409, ENSG00000279414, ENSG00000279422, ENSG00000279429, ENSG00000279430, ENSG00000279431, ENSG00000279433, ENSG00000279444, ENSG00000279446, ENSG00000279450, ENSG00000279460, ENSG00000279491, ENSG00000279504, ENSG00000279522,
ENSG00000279537, ENSG00000279539, ENSG00000279549, ENSG00000279555, ENSG00000279562, ENSG00000279565, ENSG00000279569, ENSG00000279572, ENSG00000279576, ENSG00000279581, ENSG00000279584, ENSG00000279588, ENSG00000279601, ENSG00000279605, ENSG00000279609, ENSG00000279610, ENSG00000279611, ENSG00000279613, ENSG00000279617, ENSG00000279619, ENSG00000279629, ENSG00000279630, ENSG00000279631, ENSG00000279632, ENSG00000279641,
ENSG00000279650, ENSG00000279666, ENSG00000279673, ENSG00000279677, ENSG00000279691, ENSG00000279692, ENSG00000279699, ENSG00000279700, ENSG00000279705, ENSG00000279708, ENSG00000279711, ENSG00000279713, ENSG00000279716, ENSG00000279719, ENSG00000279742, ENSG00000279744, ENSG00000279759, ENSG00000279767, ENSG00000279781, ENSG00000279785, ENSG00000279791, ENSG00000279799, ENSG00000279805, ENSG00000279806, ENSG00000279809,
ENSG00000279824, ENSG00000279827, ENSG00000279840, ENSG00000279841, ENSG00000279859, ENSG00000279865, ENSG00000279879, ENSG00000279886, ENSG00000279900, ENSG00000279901, ENSG00000279908, ENSG00000279929, ENSG00000279935, ENSG00000279939, ENSG00000279942, ENSG00000279945, ENSG00000279956, ENSG00000279959, ENSG00000279964, ENSG00000279965, ENSG00000279970, ENSG00000279971, ENSG00000279976, ENSG00000279986, ENSG00000279988,
ENSG00000279993, ENSG00000280006, ENSG00000280016, ENSG00000280020, ENSG00000280032, ENSG00000280033, ENSG00000280035, ENSG00000280040, ENSG00000280046, ENSG00000280064, ENSG00000280082, ENSG00000280087, ENSG00000280127, ENSG00000280132, ENSG00000280138, ENSG00000280139, ENSG00000280151, ENSG00000280152, ENSG00000280161, ENSG00000280163, ENSG00000280168, ENSG00000280177, ENSG00000280186, ENSG00000280187, ENSG00000280188,
ENSG00000280193, ENSG00000280194, ENSG00000280202, ENSG00000280222, ENSG00000280231, ENSG00000280233, ENSG00000280240, ENSG00000280247, ENSG00000280248, ENSG00000280254, ENSG00000280255, ENSG00000280262, ENSG00000280265, ENSG00000280270, ENSG00000280277, ENSG00000280287, ENSG00000280302, ENSG00000280303, ENSG00000280308, ENSG00000280311, ENSG00000280331, ENSG00000280347, ENSG00000280351, ENSG00000280367, ENSG00000280376,
ENSG00000280377, ENSG00000280388, ENSG00000280394, ENSG00000280403, ENSG00000280406, ENSG00000280407, ENSG00000280408, ENSG00000280410, ENSG00000280414, ENSG00000280417, ENSG00000280420, ENSG00000280426, ENSG00000280440, ENSG00000280444, ENSG00000280530, ENSG00000280537, ENSG00000280571, ENSG00000280603, ENSG00000280607, ENSG00000280671, ENSG00000280675, ENSG00000280683, ENSG00000280717, ENSG00000280734, ENSG00000280778,
ENSG00000280836, ENSG00000280890, ENSG00000280893, ENSG00000280916, ENSG00000280987, ENSG00000281010, ENSG00000281079, ENSG00000281126, ENSG00000281133, ENSG00000281162, ENSG00000281269, ENSG00000281273, ENSG00000281311, ENSG00000281331, ENSG00000281348, ENSG00000281420, ENSG00000281469, ENSG00000281501, ENSG00000281548, ENSG00000281620, ENSG00000281635, ENSG00000281641, ENSG00000281676, ENSG00000281760, ENSG00000281808,
ENSG00000281873, ENSG00000281880, ENSG00000281889, ENSG00000281937, ENSG00000281938, ENSG00000281974, ENSG00000282024, ENSG00000282033, ENSG00000282199, ENSG00000282206, ENSG00000282278, ENSG00000282381, ENSG00000282413, ENSG00000282502, ENSG00000282527, ENSG00000282682, ENSG00000282728, ENSG00000282827, ENSG00000282836, ENSG00000282840, ENSG00000282870, ENSG00000282885, ENSG00000282907, ENSG00000282922, ENSG00000282940,
ENSG00000282968, ENSG00000282975, ENSG00000282988, ENSG00000282995, ENSG00000282996, ENSG00000283000, ENSG00000283010, ENSG00000283016, ENSG00000283023, ENSG00000283040, ENSG00000283108, ENSG00000283117, ENSG00000283123, ENSG00000283138, ENSG00000283141, ENSG00000283142, ENSG00000283143, ENSG00000283149, ENSG00000283151, ENSG00000283162, ENSG00000283176, ENSG00000283179, ENSG00000283189, ENSG00000283201, ENSG00000283208,
ENSG00000283224, ENSG00000283229, ENSG00000283233, ENSG00000283234, ENSG00000283251, ENSG00000283253, ENSG00000283263, ENSG00000283269, ENSG00000283299, ENSG00000283321, ENSG00000283332, ENSG00000283352, ENSG00000283355, ENSG00000283366, ENSG00000283368, ENSG00000283390, ENSG00000283403, ENSG00000283411, ENSG00000283430, ENSG00000283467, ENSG00000283511, ENSG00000283515, ENSG00000283525, ENSG00000283528, ENSG00000283529,
ENSG00000283549, ENSG00000283563, ENSG00000283577, ENSG00000283580, ENSG00000283590, ENSG00000283602, ENSG00000283620, ENSG00000283623, ENSG00000283627, ENSG00000283635, ENSG00000283657, ENSG00000283663, ENTPD1-AS1, ENTPD2, ENTPD3, ENTPD3-AS1, ENTPD4, ENTPD5, ENTPD6, ENTPD7, ENTPD8, ENTR1, ENTREP2, ENTREP3, ENY2,
EOGT, EOLA1, EOLA1-DT, EOLA2, EOLA2-DT, EOMES, EP300, EP300-AS1, EP400, EP400P1, EPAS1, EPB41, EPB41L1, EPB41L2, EPB41L4A, EPB41L4A-AS3, EPB41L4A-DT, EPB41L4B, EPB41L5, EPB42, EPC1, EPC1-AS1, EPC2, EPCAM, EPCIP,
EPCIP-AS1, EPDR1, EPG5, EPHA1, EPHA1-AS1, EPHA10, EPHA2, EPHA3, EPHA4, EPHA5, EPHA5-AS1, EPHA6, EPHA7, EPHA8, EPHB1, EPHB2, EPHB3, EPHB4, EPHB6, EPHX1, EPHX2, EPHX3, EPHX4, EPIC1, EPIST,
EPM2A, EPM2A-DT, EPM2AIP1, EPN1, EPN2, EPN3, EPO, EPOR, EPPIN, EPPIN-WFDC6, EPPK1, EPRS1, EPS15, EPS15-AS1, EPS15L1, EPS8, EPS8L1, EPS8L2, EPS8L3, EPSTI1, ERAL1, ERAP1, ERAP2, ERBB2, ERBB3,
ERBB4, ERBIN, ERC1, ERC2, ERCC1, ERCC2, ERCC3, ERCC4, ERCC5, ERCC6, ERCC6L, ERCC6L2, ERCC6L2-AS1, ERCC8, EREG, ERF, ERFE, ERG, ERG28, ERGIC1, ERGIC2, ERGIC3, ERH, ERI1, ERI2,
ERI3, ERICH1, ERICH6, ERICH6-AS1, ERICH6B, ERLEC1, ERLIN1, ERLIN2, ERLN, ERMAP, ERMARD, ERMN, ERMP1, ERN1, ERN2, ERO1A, ERO1B, ERP29, ERP44, ERRFI1, ERVE-5, ERVFRD-1, ERVH48-1, ERVK3-1, ERVMER34-1,
ERVV-2, ESAM, ESAM-AS1, ESCO1, ESCO2, ESD, ESF1, ESM1, ESPL1, ESPN, ESPNL, ESR1, ESR2, ESRP1, ESRP2, ESRRA, ESRRB, ESRRG, ESS2, ESYT1, ESYT2, ESYT3, ETAA1, ETF1, ETFA,
ETFB, ETFBKMT, ETFDH, ETFRF1, ETFRF1P1, ETHE1, ETNK1, ETNK1-DT, ETNK2, ETNPPL, ETS1, ETS2, ETV1, ETV2, ETV3, ETV4, ETV5, ETV6, ETV7, EVA1A, EVA1A-AS, EVA1B, EVA1C, EVC, EVC2,
EVI2A, EVI5, EVI5L, EVL, EVPL, EVPLL, EVX1, EVX1-AS, EVX2, EWSAT1, EWSR1, EXD1, EXD2, EXD3, EXO1, EXO5, EXOC1, EXOC1L, EXOC2, EXOC3, EXOC3L1, EXOC3L2, EXOC3L4, EXOC4, EXOC5,
EXOC5P1, EXOC6, EXOC6B, EXOC7, EXOC8, EXOG, EXOSC1, EXOSC10, EXOSC2, EXOSC3, EXOSC4, EXOSC5, EXOSC6, EXOSC7, EXOSC8, EXOSC9, EXPH5, EXT1, EXT2, EXTL1, EXTL2, EXTL3, EXTL3-AS1, EYA1, EYA2,
EYA3, EYA4, EZH1, EZH2, EZR, EZR-AS1, F11, F11-AS1, F11R, F12, F2, F2R, F2RL1, F2RL3, F3, F5, F8, FA2H, FAABTP, FAAH, FAAP100, FAAP20, FAAP24, FABP1, FABP3,
FABP5, FABP5P3, FABP5P5, FADD, FADS1, FADS2, FADS3, FADS6, FAF1, FAF2, FAH, FAHD1, FAHD2A, FAHD2B, FAIM, FAIM2, FALEC, FAM107A, FAM107B, FAM110A, FAM110B, FAM110C, FAM110D, FAM111A, FAM111A-DT,
FAM111B, FAM114A1, FAM114A2, FAM117A, FAM117B, FAM120A, FAM120AOS, FAM120B, FAM124A, FAM131A, FAM131B, FAM131B-AS2, FAM131C, FAM133A, FAM133B, FAM133GP, FAM135A, FAM135A-AS1, FAM135B, FAM138E, FAM13A, FAM13B, FAM13C, FAM149A, FAM149B1,
FAM149DP, FAM151B, FAM151B-DT, FAM153A, FAM153CP, FAM157A, FAM161A, FAM161B, FAM162A, FAM162B, FAM163A, FAM167A, FAM168A, FAM168B, FAM169A, FAM169BP, FAM171A1, FAM171A2, FAM171B, FAM174A, FAM174A-DT, FAM174B, FAM174C, FAM178B, FAM181A,
FAM181A-AS1, FAM181B, FAM184A, FAM184B, FAM185A, FAM186B, FAM187A, FAM193A, FAM193B, FAM194C, FAM197Y1, FAM199X, FAM204A, FAM20A, FAM20B, FAM20C, FAM216A, FAM217A, FAM217B, FAM218A, FAM219A, FAM219B, FAM21EP, FAM220A, FAM221A,
FAM221B, FAM222A, FAM222A-AS1, FAM222B, FAM225A, FAM225B, FAM227A, FAM227B, FAM228A, FAM228B, FAM229A, FAM229B, FAM230I, FAM234A, FAM234B, FAM237B, FAM239A, FAM240A, FAM240B, FAM240C, FAM241A, FAM241B, FAM24B, FAM30A, FAM32A,
FAM3A, FAM3B, FAM3C, FAM3D, FAM3D-AS1, FAM41C, FAM43A, FAM43B, FAM47E, FAM50A, FAM50B, FAM53A, FAM53B, FAM53B-AS1, FAM66C, FAM76A, FAM76AP1, FAM76B, FAM78A, FAM78B, FAM81A, FAM86B1, FAM86B2, FAM86B2-DT, FAM86B3P,
FAM86C1P, FAM86C2P, FAM86DP, FAM86EP, FAM86FP, FAM86GP, FAM86HP, FAM86JP, FAM86KP, FAM86MP, FAM89A, FAM89B, FAM8A1, FAM91A1, FAM99B, FAM9B, FAN1, FANCA, FANCB, FANCD2, FANCD2OS, FANCD2P2, FANCE, FANCG, FANCI,
FANCL, FANCM, FANK1, FAR1, FAR2, FARP1, FARP2, FARS2, FARS2-AS1, FARSA, FARSA-AS1, FAS, FASN, FASTK, FASTKD1, FASTKD2, FASTKD3, FASTKD4, FASTKD5, FAT1, FAT3, FAT4, FAU, FAUP3, FAUP4,
FAXC, FAXDC2, FBF1, FBH1, FBL, FBLIM1, FBLL1, FBLN1, FBLN2, FBLN5, FBLN7, FBN1, FBN1-DT, FBN2, FBN3, FBP1, FBP2, FBRS, FBRSL1, FBXL12, FBXL13, FBXL14, FBXL15, FBXL16, FBXL17,
FBXL18, FBXL19, FBXL19-AS1, FBXL2, FBXL20, FBXL22, FBXL3, FBXL4, FBXL5, FBXL6, FBXL7, FBXL8, FBXL9P, FBXO10, FBXO11, FBXO15, FBXO17, FBXO2, FBXO21, FBXO22, FBXO24, FBXO25, FBXO27, FBXO28, FBXO3,
FBXO30, FBXO31, FBXO32, FBXO33, FBXO34, FBXO34-AS1, FBXO36, FBXO38, FBXO4, FBXO41, FBXO42, FBXO43, FBXO44, FBXO45, FBXO46, FBXO47, FBXO48, FBXO5, FBXO6, FBXO7, FBXO8, FBXO9, FBXW11, FBXW2, FBXW4,
FBXW5, FBXW7, FBXW8, FBXW9, FCER1G, FCF1, FCGR1BP, FCGR2A, FCGRT, FCHO1, FCHO2, FCHSD1, FCHSD2, FCRLA, FCRLB, FCSK, FDFT1, FDPS, FDX1, FDX2, FDXACB1, FDXR, FECH, FEM1A, FEM1B,
FEM1C, FEN1, FER, FER1L4, FER1L6, FER1L6-AS1, FERMT1, FERMT2, FERMT3, FERRY3, FES, FEV, FEZF1, FEZF1-AS1, FEZF2, FFAR2, FFAR4, FGD1, FGD2, FGD3, FGD4, FGD5, FGD5-AS1, FGD5P1, FGD6,
FGF1, FGF10, FGF11, FGF12, FGF12-AS2, FGF13, FGF13-AS1, FGF14, FGF14-AS2, FGF14-IT1, FGF17, FGF18, FGF19, FGF2, FGF21, FGF22, FGF3, FGF4, FGF5, FGF8, FGF9, FGFBP2, FGFBP3, FGFR1, FGFR1OP2,
FGFR2, FGFR3, FGFR3P6, FGFR4, FGFRL1, FGGY, FGL2, FH, FHAD1, FHDC1, FHIP1A, FHIP1A-DT, FHIP1B, FHIP2A, FHIP2B, FHIT, FHL1, FHL1P1, FHL2, FHL3, FHOD1, FHOD3, FIBCD1, FIBP, FICD,
FIG4, FIGLA, FIGN, FIGNL1, FIGNL2-DT, FILIP1L, FIP1L1, FIRRE, FIRRM, FIS1, FITM1, FITM2, FIZ1, FJX1, FKBP10, FKBP11, FKBP14, FKBP15, FKBP1A, FKBP1B, FKBP2, FKBP3, FKBP4, FKBP5, FKBP6,
FKBP7, FKBP8, FKBP9, FKBPL, FKRP, FKTN, FKTN-AS1, FLAD1, FLCN, FLG-AS1, FLI1, FLII, FLJ13224, FLJ16779, FLJ30679, FLJ33534, FLJ38576, FLJ40194, FLJ40288, FLNA, FLNB, FLNC, FLNC-AS1, FLOT1, FLOT2,
FLRT3, FLT1, FLT3, FLT3LG, FLT4, FLVCR1, FLVCR1-DT, FLVCR2, FLYWCH1, FLYWCH2, FMC1, FMC1-LUC7L2, FMN1, FMNL1, FMNL1-AS1, FMNL2, FMNL3, FMO1, FMO5, FMOD, FMR1, FMR1-AS1, FN1, FN3K, FN3KRP,
FNBP1, FNBP1L, FNBP4, FNDC1, FNDC1-AS1, FNDC10, FNDC11, FNDC3A, FNDC3B, FNDC4, FNDC5, FNIP1, FNIP2, FNTA, FNTB, FO704657.1, FOCAD, FOCAD-AS1, FOLH1, FOS, FOSB, FOSL1, FOSL2, FOSL2-AS1, FOXA1,
FOXA2, FOXA3, FOXB2, FOXC1, FOXD1, FOXD3, FOXD3-AS1, FOXE1, FOXF2, FOXG1, FOXH1, FOXI1, FOXJ1, FOXJ2, FOXJ3, FOXK1, FOXK2, FOXL1, FOXL2, FOXL2NB, FOXM1, FOXN1, FOXN2, FOXN3, FOXN3-AS1,
FOXN4, FOXO1, FOXO1B, FOXO3, FOXO4, FOXP1, FOXP2, FOXP4, FOXP4-AS1, FOXQ1, FOXRED1, FOXRED2, FOXS1, FP565171.1, FPGS, FPGT, FPGT-TNNI3K, FPR1, FRA10AC1, FRAS1, FRAT1, FRAT2, FREM1, FREM2, FREM3,
FRG1, FRG1-DT, FRG1BP, FRG1CP, FRG1HP, FRG1JP, FRMD1, FRMD3, FRMD3-AS1, FRMD4A, FRMD4B, FRMD5, FRMD6, FRMD6-AS1, FRMD8, FRMPD1, FRMPD2, FRMPD4, FRRS1, FRS2, FRS3, FRY, FRYL, FRZB, FSAF1,
FSCN1, FSCN2, FSCN3, FSD1, FSD1L, FSIP1, FSIP2, FST, FSTL1, FSTL3, FSTL4, FSTL5, FTCD, FTCD-AS1, FTCDNL1, FTH1, FTH1P22, FTL, FTLP10, FTLP8, FTO, FTSJ1, FTSJ3, FTX, FUBP1,
FUBP3, FUCA1, FUCA2, FUNDC1, FUNDC2, FUOM, FURIN, FUS, FUT1, FUT3, FUT4, FUT6, FUT7, FUT8, FUZ, FXN, FXR1, FXR2, FXYD1, FXYD2, FXYD3, FXYD4, FXYD5, FXYD6, FXYD6-FXYD2,
FXYD7, FYB2, FYCO1, FYN, FYRD1, FYTTD1, FZD1, FZD10, FZD10-AS1, FZD2, FZD3, FZD4, FZD4-DT, FZD5, FZD6, FZD7, FZD8, FZD9, FZR1, G0S2, G2E3, G3BP1, G3BP2, G6PC1, G6PC3,
G6PD, GAA, GAB1, GAB2, GAB3, GAB4, GABARAP, GABARAPL1, GABARAPL2, GABBR1, GABBR2, GABPA, GABPB1, GABPB2, GABRA2, GABRA4, GABRA5, GABRB1, GABRB2, GABRB3, GABRD, GABRE, GABRG3, GACAT3, GAD1,
GAD2, GADD45A, GADD45B, GADD45G, GADD45GIP1, GADL1, GAK, GAL, GAL3ST1, GAL3ST3, GAL3ST4, GALC, GALE, GALK1, GALK2, GALM, GALNS, GALNT1, GALNT10, GALNT11, GALNT12, GALNT13, GALNT14, GALNT15, GALNT16,
GALNT17, GALNT18, GALNT18-AS1, GALNT2, GALNT3, GALNT4, GALNT6, GALNT7, GALNT7-DT, GALNT8, GALNT9, GALNTL5, GALP, GALR1, GALR2, GALT, GAMT, GAMTP2, GAN, GANAB, GANC, GAP43, GAPDH, GAPDHP52, GAPDHP74,
GAPDHS, GAPVD1, GAR1, GAR1-DT, GAREM1, GAREM2, GARIN1A, GARIN2, GARIN5A, GARIN5B, GARNL3, GARRE1, GARS1, GART, GAS1, GAS1RR, GAS2, GAS2L1, GAS2L1P2, GAS2L2, GAS2L3, GAS5, GAS6, GAS6-DT, GAS7,
GASK1A, GASK1B, GASK1B-AS1, GATA1, GATA2, GATA3, GATA3-AS1, GATA4, GATA5, GATA6, GATA6-AS1, GATAD1, GATAD2A, GATAD2B, GATB, GATC, GATD1, GATD1-DT, GATD3, GATM, GAU1, GBA1, GBA1LP, GBA2, GBE1,
GBF1, GBGT1, GBX1, GBX2, GBX2-AS1, GCA, GCAT, GCAWKR, GCC1, GCC2, GCC2-AS1, GCDH, GCFC2, GCGR, GCH1, GCHFR, GCK, GCKR, GCLC, GCLM, GCM2, GCN1, GCNA, GCNT1, GCOM1,
GCSAM, GCSAML, GCSH, GCSIR, GDA, GDAP1, GDAP1L1, GDAP2, GDE1, GDF1, GDF10, GDF11, GDF15, GDF5, GDF6, GDF7, GDF9, GDI1, GDI2, GDNF, GDPD1, GDPD3, GDPD5, GDPGP1, GEM,
GEMIN4, GEMIN5, GEMIN6, GEMIN7, GEMIN8, GEN1, GET1, GET3, GET4, GFAP, GFER, GFI1, GFI1B, GFM1, GFM2, GFOD1, GFOD2, GFOD3P, GFPT1, GFPT2, GFRA1, GFRA2, GFRA3, GFUS, GFY,
GGA1, GGA2, GGA3, GGACT, GGCT, GGCTP1, GGCX, GGH, GGN, GGNBP2, GGPS1, GGT1, GGT7, GGTA1, GH1, GH2, GHDC, GHET1, GHITM, GHR, GHRHR, GHRL, GID4, GID8, GIGYF1,
GIGYF2, GIHCG, GIMAP1, GIMAP1-GIMAP5, GIMAP5, GIMAP6, GIMAP7, GIN1, GINM1, GINS1, GINS2, GINS3, GINS4, GIP, GIPC1, GIPC2, GIPC3, GIPR, GIT1, GIT2, GJA3, GJA4, GJB1, GJB2, GJB3,
GJB6, GJC1, GJC2, GJD2, GJD2-DT, GJD4, GJD4-AS1, GK, GK2, GK5, GKAP1, GLA, GLB1, GLB1L, GLB1L2, GLB1L3, GLCCI1, GLCE, GLDC, GLDN, GLE1, GLG1, GLI1, GLI2, GLI3,
GLI4, GLIPR1L2, GLIPR2, GLIS1, GLIS2, GLIS2-AS1, GLIS3, GLIS3-AS1, GLMN, GLMP, GLOD4, GLOD5, GLP1R, GLP2R, GLRA1, GLRA2, GLRA3, GLRB, GLRX, GLRX2, GLRX3, GLRX5, GLS, GLS2, GLT8D1,
GLT8D2, GLTC1, GLTP, GLTPD2, GLUD1, GLUD1P2, GLUD1P3, GLUD2, GLUL, GLYATL1, GLYATL1-AS1, GLYCTK, GLYR1, GM2A, GMCL1, GMCL2, GMDS, GMDS-DT, GMEB1, GMEB2, GMFB, GMFG, GMIP, GMNC, GMNN,
GMPPA, GMPPB, GMPR, GMPR2, GMPS, GMPSP1, GNA11, GNA12, GNA13, GNA14, GNA15, GNA15-DT, GNAI1, GNAI2, GNAI3, GNAL, GNAO1, GNAO1-DT, GNAQ, GNAS, GNAS-AS1, GNAT1, GNAT2, GNAZ, GNB1,
GNB1-DT, GNB1L, GNB2, GNB3, GNB4, GNB5, GNE, GNG10, GNG12, GNG13, GNG2, GNG4, GNG5, GNG5B, GNG7, GNG8, GNL1, GNL2, GNL3, GNL3L, GNL3LP1, GNMT, GNPAT, GNPDA1, GNPDA2,
GNPNAT1, GNPTAB, GNPTG, GNRH2, GNRHR2, GNS, GOLGA1, GOLGA2, GOLGA2P5, GOLGA3, GOLGA4, GOLGA4-AS1, GOLGA6L7, GOLGA7, GOLGA7B, GOLGA7B-DT, GOLGA8A, GOLGA8B, GOLGB1, GOLIM4, GOLM1, GOLM2, GOLPH3, GOLPH3L, GOLT1A,
GOLT1B, GON4L, GON7, GOPC, GORAB, GORAB-AS1, GORASP1, GORASP2, GOSR1, GOSR2, GOT1, GOT1-DT, GOT1L1, GOT2, GP1BB, GP6, GPA33, GPAA1, GPALPP1, GPAM, GPANK1, GPAT3, GPAT4, GPATCH1, GPATCH11,
GPATCH2, GPATCH2L, GPATCH4, GPATCH8, GPBP1, GPBP1L1, GPC1, GPC1-AS1, GPC2, GPC3, GPC4, GPC5, GPCPD1, GPD1, GPD1L, GPD2, GPER1, GPHN, GPHRA, GPHRB, GPI, GPIHBP1, GPKOW, GPLD1, GPM6A,
GPM6B, GPN1, GPN2, GPN3, GPNMB, GPR107, GPR108, GPR12, GPR132, GPR137, GPR137B, GPR137C, GPR139, GPR143, GPR146, GPR148, GPR149, GPR150, GPR152, GPR153, GPR155, GPR156, GPR157, GPR158, GPR158-AS1,
GPR160, GPR161, GPR162, GPR166P, GPR17, GPR176, GPR176-DT, GPR179, GPR180, GPR183, GPR19, GPR199P, GPR21, GPR25, GPR27, GPR3, GPR35, GPR37, GPR37L1, GPR39, GPR4, GPR50-AS1, GPR6, GPR62, GPR63,
GPR68, GPR78, GPR85, GPR89P, GPRASP2, GPRASP3, GPRC5A, GPRC5B, GPRC5C, GPRC5D-AS1, GPRIN1, GPRIN2, GPRIN3, GPS1, GPS2, GPS2P2, GPSM1, GPSM2, GPSM3, GPT, GPT2, GPX1, GPX3, GPX4, GPX5,
GPX7, GPX8, GRAMD1A, GRAMD1B, GRAMD1C, GRAMD2A, GRAMD2B, GRAMD4, GRAP2, GRB10, GRB14, GRB2, GRB7, GREB1, GREB1L, GREB1L-DT, GREM1, GREP1, GRHL1, GRHL2, GRHL2-DT, GRHL3, GRHPR, GRIA1, GRIA2,
GRID1, GRID2, GRIFIN, GRIK1, GRIK1-AS3, GRIK3, GRIK4, GRIK5, GRIN1, GRIN2A, GRIN2B, GRIN2C, GRIN2D, GRIN3B, GRINA, GRIP1, GRIPAP1, GRK2, GRK3, GRK3-AS1, GRK4, GRK5, GRK6, GRK7, GRM1,
GRM2, GRM4, GRM7, GRM8, GRN, GRP, GRPEL1, GRPEL2, GRPR, GRSF1, GRTP1, GRWD1, GS1-24F4.2, GSAP, GSC2, GSDMA, GSDMB, GSDMC, GSDMD, GSDME, GSE1, GSEC, GSG1L, GSK3A, GSK3B,
GSK3B-DT, GSKIP, GSN, GSN-AS1, GSPT1, GSR, GSS, GSTA4, GSTCD, GSTK1, GSTM2, GSTM3, GSTM4, GSTM5, GSTO1, GSTO2, GSTP1, GSTT4, GSTZ1, GSX2, GTF2A1, GTF2A1-AS1, GTF2A2, GTF2B, GTF2E1,
GTF2E2, GTF2F1, GTF2F2, GTF2H1, GTF2H2C, GTF2H3, GTF2H4, GTF2H5, GTF2I, GTF2IP12, GTF2IP4, GTF2IRD1, GTF2IRD1P1, GTF2IRD2, GTF2IRD2B, GTF3A, GTF3C1, GTF3C2, GTF3C2-AS2, GTF3C3, GTF3C4, GTF3C5, GTF3C6, GTPBP1, GTPBP2,
GTPBP3, GTPBP4, GTPBP6, GTPBP8, GTSE1, GTSE1-DT, GTSF1, GTSF1L, GUCA2A, GUCA2B, GUCD1, GUCY1A1, GUCY1A2, GUCY1B1, GUCY1B2, GUF1, GUK1, GULP1, GUSB, GUSBP1, GUSBP11, GUSBP2, GUSBP5, GVQW3, GXYLT1,
GXYLT2, GYG1, GYG1P1, GYG2, GYG2P1, GYPA, GYPB, GYPC, GYPE, GYS1, GZF1, GZMM, H1-0, H1-1, H1-10, H1-2, H1-3, H1-4, H1-5, H1-8, H1-9P, H2AC1, H2AC10P, H2AC11, H2AC12,
H2AC13, H2AC14, H2AC15, H2AC16, H2AC17, H2AC20, H2AC21, H2AC25, H2AC4, H2AC6, H2AC7, H2AC8, H2AJ, H2AX, H2AZ1, H2AZ2, H2AZ2-DT, H2BC1, H2BC10, H2BC11, H2BC12, H2BC13, H2BC14, H2BC15, H2BC16P,
H2BC17, H2BC21, H2BC26, H2BC4, H2BC5, H2BC6, H2BC7, H2BC8, H2BC9, H2BP1, H2BP3, H3-3A, H3-3B, H3C1, H3C11, H3C12, H3C13, H3C4, H3C5P, H3C6, H3C8, H3C9P, H3P1, H3P17, H3P20,
H3P30, H3P4, H3P42, H3P43, H3P9, H3Y1, H4C1, H4C11, H4C13, H4C16, H4C2, H4C4, H4C5, H4C6, H4C8, H6PD, HAAO, HABP4, HACD1, HACD2, HACD3, HACD4, HACE1, HACL1, HACL2,
HADH, HADHA, HADHB, HAGH, HAGHL, HAGLR, HAL, HAMP, HAND2, HAND2-AS1, HAO1, HAO2, HAP1, HAPLN2, HAPLN3, HAPLN4, HAPSTR1, HAPSTR2, HAR1B, HARBI1, HARS1, HARS2, HAS1, HAS2, HAS2-AS1,
HAS3, HASPIN, HAT1, HAUS1, HAUS2, HAUS3, HAUS4, HAUS5, HAUS5-DT, HAUS6, HAUS7, HAUS8, HAVCR1, HAVCR2, HAX1, HBB, HBE1, HBEGF, HBG1, HBG2, HBM, HBP1, HBQ1, HBS1L, HBZ,
HCCS, HCCS-DT, HCFC1, HCFC1-AS1, HCFC1R1, HCFC2, HCG15, HCG18, HCG25, HCG27, HCG9, HCK, HCN2, HCN3, HCP5, HCRTR1, HCST, HDAC1, HDAC10, HDAC11, HDAC11-AS1, HDAC2, HDAC3, HDAC4, HDAC4-AS1,
HDAC5, HDAC6, HDAC7, HDAC9, HDDC2, HDDC3, HDGF, HDGFL2, HDGFL3, HDHD2, HDHD3, HDHD5, HDHD5-AS1, HDIP1, HDLBP, HDX, HEATR1, HEATR3, HEATR4, HEATR5A, HEATR5A-DT, HEATR5B, HEATR6, HEBP1, HEBP2,
HECA, HECTD1, HECTD2, HECTD3, HECTD4, HECW1, HECW2, HEG1, HEIH, HELB, HELLS, HELQ, HELT, HELZ, HELZ2, HEMGN, HEMK1, HEMK2, HENMT1, HEPH, HERC1, HERC3, HERC4, HERC5, HERC6,
HERPUD1, HERPUD2, HERPUD2-AS1, HES1, HES2, HES3, HES4, HES5, HES6, HESX1, HEXA, HEXA-AS1, HEXB, HEXD, HEXIM1, HEXIM2, HEXIM2-AS2, HEY1, HEY2, HEY2-AS1, HEYL, HFE, HFM1, HGD, HGFAC,
HGH1, HGS, HGSNAT, HHAT, HHATL, HHEX, HHIP, HHIP-AS1, HHIPL1, HIBADH, HIBCH, HIC1, HIC2, HID1, HIF1A, HIF1A-AS3, HIF1AN, HIF3A, HIGD1A, HIGD1B, HIGD2A, HIGD2B, HIKESHI, HILPDA, HILPDA-AS1,
HINFP, HINT1, HINT2, HINT3, HIP1, HIP1R, HIPK1, HIPK1-AS1, HIPK2, HIPK3, HIPK4, HIRA, HIRIP3, HISLA, HIST1H3B, HIVEP1, HIVEP2, HIVEP3, HJURP, HJV, HK1, HK2, HK2-DT, HK3, HLA-A,
HLA-B, HLA-C, HLA-DMA, HLA-DMB, HLA-DPA1, HLA-DPB1, HLA-DQB1, HLA-E, HLA-F, HLA-F-AS1, HLA-G, HLA-H, HLA-J, HLA-L, HLA-V, HLA-Z, HLCS, HLCS-AS1, HLF, HLTF, HLTF-AS1, HLX, HLX-AS1, HM13, HM13-AS1,
HM13-IT1, HMBOX1, HMBS, HMCES, HMCN1, HMCN2, HMG20A, HMG20B, HMGA1, HMGA2, HMGA2-AS1, HMGB1, HMGB1P43, HMGB2, HMGB3, HMGB3P22, HMGB3P29, HMGCL, HMGCLL1, HMGCR, HMGCS1, HMGCS2, HMGN1, HMGN1P15, HMGN1P32,
HMGN1P33, HMGN2, HMGN3, HMGN3-AS1, HMGN4, HMGN5, HMGXB3, HMGXB4, HMHB1, HMMR, HMOX1, HMOX2, HMSD, HMX1, HMX2, HMX3, HNF1A, HNF1A-AS1, HNF1B, HNF4A, HNF4A-AS1, HNF4G, HNRNPA0, HNRNPA1, HNRNPA2B1,
HNRNPA3, HNRNPA3P14, HNRNPA3P2, HNRNPAB, HNRNPC, HNRNPD, HNRNPDL, HNRNPF, HNRNPH1, HNRNPH2, HNRNPH3, HNRNPK, HNRNPL, HNRNPLL, HNRNPM, HNRNPMP2, HNRNPR, HNRNPU, HNRNPUL1, HNRNPUL2, HNRNPUL2-BSCL2, HOMER1, HOMER2, HOMER3, HOMEZ,
HOOK1, HOOK2, HOOK3, HOPX, HORMAD2, HORMAD2-AS1, HOTAIR, HOTAIRM1, HOXA-AS3, HOXA1, HOXA10, HOXA11, HOXA11-AS, HOXA13, HOXA3, HOXA4, HOXA5, HOXA6, HOXA7, HOXA9, HOXB-AS1, HOXB-AS3, HOXB-AS4, HOXB1, HOXB2,
HOXB3, HOXB4, HOXB5, HOXB6, HOXB7, HOXB9, HOXC-AS1, HOXC-AS2, HOXC10, HOXC13, HOXC13-AS, HOXC4, HOXC5, HOXC6, HOXC8, HOXC9, HOXD1, HOXD10, HOXD13, HOXD3, HOXD4, HOXD8, HOXD9, HP1BP3, HPCA,
HPCAL1, HPCAL4, HPD, HPDL, HPF1, HPGD, HPN, HPRT1, HPS1, HPS3, HPS4, HPS5, HPS6, HPSE, HPX, HR, HRAS, HRC, HRH1, HRH3, HRK, HROB, HS1BP3, HS1BP3-IT1, HS2ST1,
HS3ST1, HS3ST2, HS3ST3A1, HS3ST4, HS3ST5, HS6ST1, HS6ST3, hsa-mir-423, HSBP1, HSBP1L1, HSCB, HSD11B1-AS1, HSD11B1L, HSD11B2, HSD17B1, HSD17B1-AS1, HSD17B10, HSD17B11, HSD17B12, HSD17B14, HSD17B3, HSD17B4, HSD17B6, HSD17B7, HSD17B7P2,
HSD17B8, HSD3B7, HSD3BP2, HSD52, HSDL1, HSDL2, HSF1, HSF2, HSF2BP, HSF4, HSF5, HSH2D, HSP90AA1, HSP90AB1, HSP90B1, HSPA12A, HSPA12B, HSPA13, HSPA14, HSPA1A, HSPA1B, HSPA1L, HSPA2, HSPA2-AS1, HSPA4,
HSPA4L, HSPA5, HSPA5-DT, HSPA6, HSPA8, HSPA8P8, HSPA9, HSPB1, HSPB2, HSPB2-C11orf52, HSPB6, HSPB7, HSPB8, HSPB9, HSPBAP1, HSPBP1, HSPD1, HSPD1P10, HSPE1, HSPE1-MOB4, HSPG2, HSPH1, HTATIP2, HTATSF1, HTD2,
HTR1E, HTR3A, HTR4, HTR5A, HTR5BP, HTR6, HTR7, HTR7P1, HTRA1, HTRA2, HTRA3, HTRA4, HTT, HTT-AS, HUNK, HUS1, HVCN1, HYAL1, HYAL2, HYAL3, HYCC1, HYCC2, HYDIN, HYI, HYI-AS1,
HYKK, HYLS1, HYMAI, HYOU1, HYPK, IAH1, IARS1, IARS2, IBA57, IBA57-DT, IBTK, ICA1, ICA1L, ICAM1, ICAM2, ICAM3, ICAM4, ICAM4-AS1, ICAM5, ICE1, ICE2, ICMT, ICMT-DT, ID1, ID2,
ID2-AS1, ID3, ID4, IDE, IDH1, IDH1-AS1, IDH2, IDH3A, IDH3G, IDI1, IDNK, IDO1, IDS, IDUA, IER2, IER3, IER5, IER5L, IFFO1, IFFO2, IFI16, IFI27, IFI27L1, IFI27L2, IFI30,
IFI35, IFI6, IFIH1, IFIT3, IFIT5, IFITM1, IFITM10, IFITM2, IFITM3, IFITM4P, IFITM5, IFNAR1, IFNAR2, IFNGR1, IFNGR2, IFNLR1, IFNWP9, IFRD1, IFRD2, IFT122, IFT140, IFT172, IFT20, IFT22, IFT25,
IFT27, IFT38, IFT46, IFT52, IFT54, IFT56, IFT57, IFT70A, IFT70B, IFT74, IFT74-AS1, IFT80, IFT88, IFTAP, IGBP1, IGDCC3, IGDCC4, IGF1, IGF1R, IGF2, IGF2-AS, IGF2BP1, IGF2BP2, IGF2BP2-AS1, IGF2BP3,
IGF2R, IGFBP1, IGFBP2, IGFBP3, IGFBP4, IGFBP5, IGFBP6, IGFBP7, IGFBP7-AS1, IGFBPL1, IGFL2, IGFL4, IGFLR1, IGFN1, IGHD2-2, IGHMBP2, IGHV3-23, IGHV3-41, IGHV3-72, IGHVII-22-1, IGHVII-30-21, IGHVIII-13-1, IGHVIII-38-1, IGKC, IGKV2-18,
IGLC6, IGLL1, IGLON5, IGLV1-40, IGLV1-44, IGLV1-47, IGLV1-51, IGLV10-54, IGLV3-19, IGLV3-21, IGLV3-7, IGLV4-3, IGLV4-69, IGLV6-57, IGLV9-49, IGLVIV-65, IGLVV-58, IGLVV-66, IGSF1, IGSF11, IGSF11-AS1, IGSF21, IGSF22, IGSF23, IGSF3,
IGSF8, IGSF9, IGSF9B, IHH, IHO1, IK, IKBIP, IKBKB, IKBKB-DT, IKBKE, IKBKG, IKZF1, IKZF2, IKZF3, IKZF4, IKZF5, IL10, IL10RA, IL10RB, IL11, IL11RA, IL12A, IL12A-AS1, IL12B, IL12RB1,
IL12RB2, IL13, IL13RA1, IL15, IL15RA, IL16, IL17B, IL17D, IL17RA, IL17RB, IL17RC, IL17RD, IL17REL, IL18, IL18R1, IL18RAP, IL19, IL1R1, IL1R2, IL1RAP, IL1RN, IL20, IL20RA, IL23A, IL27,
IL27RA, IL2RA, IL2RB, IL32, IL34, IL36R, IL36RN, IL3RA, IL4, IL40, IL4I1, IL4R, IL5, IL5RA, IL6, IL6R, IL6ST, IL6ST-DT, IL7, IL9, IL9R, IL9RP2, IL9RP4, IL9RP5, ILDR1,
ILDR2, ILF2, ILF3, ILF3-DT, ILK, ILKAP, ILRUN, ILRUN-AS1, IMMP1L, IMMP2L, IMMT, IMMTP1, IMP3, IMP4, IMPA1, IMPA2, IMPACT, IMPDH1, IMPDH2, IMPG1, INA, INAFM1, INAFM2, INAVA, INCA1,
INCENP, INF2, ING1, ING2, ING2-DT, ING3, ING4, ING5, INGX, INHA, INHBA, INHBA-AS1, INHBB, INHBE, INIP, INKA1, INKA2, INKA2-AS1, INO80, INO80B, INO80B-WBP1, INO80C, INO80D, INO80E, INPP1,
INPP4A, INPP4B, INPP5A, INPP5B, INPP5D, INPP5E, INPP5F, INPP5J, INPP5K, INPPL1, INSC, INSIG1, INSIG1-DT, INSIG2, INSL3, INSL6, INSM1, INSM2, INSR, INSRR, INSYN1, INSYN2A, INSYN2B, INTS1, INTS10,
INTS11, INTS12, INTS13, INTS14, INTS15, INTS2, INTS3, INTS4, INTS4P1, INTS5, INTS6, INTS6-AS1, INTS6L, INTS6L-AS1, INTS6P1, INTS7, INTS8, INTS9, INTU, INVS, IP6K1, IP6K2, IPMK, IPO11, IPO13,
IPO4, IPO5, IPO7, IPO8, IPO9, IPO9-AS1, IPPK, IQANK1, IQCB1, IQCC, IQCE, IQCF3, IQCH, IQCH-AS1, IQCK, IQCN, IQGAP1, IQGAP2, IQGAP3, IQSEC1, IQSEC2, IQSEC3, IQSEC3P2, IQSEC3P3, IQUB

Factor: ZBTB7A (zinc finger and BTB domain containing 7A)
